Transcription factor: ZNF562 (zinc finger protein 562)
Species: Homo sapiens
Database: ChEA3 tissue library, other lower GI
Content: genes co-expressed with the factor in samples of this tissue

Co-expressed genes (300):
KYNU BAZ2B NOPCHAP1 KLRD1 ZNF471 CCDC125 INTS6 CLN5 CFAP69 INTU FGF13 LHFPL5 RPAP2 SMAD2 AC008072.1 SHPRH ADAM32 ZNF121 GADL1 POU5F2 CCDC169 SPATA6L CPLANE1 TIGD1 SPICE1
CTD-2554C21.2 ATXN3 CYB5R4 FBXO15 CYP46A1 AP002962.1 ERVW-1 THADA BPTF MYLK3 RP11-124L9.2 TTC7B ZNF280D TRAPPC3L XRCC2 RP11-749H20.3 MYO9A TAS2R30 MMS22L LCLAT1 SHOC1 ZNF333 UNC80 SRD5A1 RP11-157K17.5
ZBTB37 RP11-393I2.2 RP11-631M21.7 SLFN12L DDX18P5 AL023806.1 TMC2 FAM228B RP11-484L7.2 MGA ZNF292 SERPINA10 RP11-274J7.3 MDM4 RP11-1264N5.1 ZC3H11D RNF138P1 CCDC30 EFHC1 CCDC122 KCNV1 RP11-453N18.1 BDP1 ZNF451 ZNF670-ZNF695
RALGAPA1 TBC1D32 RP11-455G16.1 ZNF445 SMG1 ODF2L RP11-631M6.3 TPH2 PSMD10P1 ZNF264 CFLAR ZNF37A PCM1 CHD2 KMT2C KIAA0825 NXNL2 HERC4 PLEKHA5 TAS2R64P FCRL5 RP11-39E3.5 MBD5 ALPK1 SNRPGP18
AP000769.1 ZNF480 VPS13C AGO3 PGBD2 RP11-474L11.5 UTRN RP11-536C10.3 TECRL IQCF3 AC000367.1 TET2 DDHD1 TEX9 DELEC1 HELB ANKRD36 RP1-37M3.8 HOOK3 B4GALNT2 SFT2D2 RP11-329J18.4 CCDC171 SPTLC3 TMEM14EP
SMG1P3 RP11-775J23.2 FRK AC092881.1 GOLGB1 IGFL4 EFCAB6 ASB3 ALMS1 PDHA1P1 MTAP PATJ OSTCP8 ATM MARK2P8 CCDC144A KAT7 RP11-315D13.1 PREX2 TRPS1 RP11-351O1.4 MIPOL1 PHF20L1 BRWD1 HSPE1P11
TFPI RP11-182I10.2 SACK1A AC006994.1 COA1 REL TAS2R3 ZNF268 AP004289.1 ZNF347 GDAP2 DDX18P1 AC096921.2 RP11-52I18.1 MLH3 BIRC6 RP11-406H23.5 AC002543.2 UBR5 CHCHD4P5 WDPCP CRLF3 CCDC144BP ZBTB20 AC159540.14
RIF1 KDM5A MDN1 ATR SZT2 RP11-95I19.2 UGGT2 CTD-2540L5.9 ATAD2B RP11-539G18.1 PUS7L DYNC2H1 SLC2A3P4 RP11-9J18.1 RP4-620E11.4 ZBED6 WDFY3 SETP10 CFL1P1 ITK ZNF638 USP34 KCNB1 TEX35 TPRXL
AKR1B15 PRDX3P4 ZNF559 PIK3C3 SCART1 MTRNR2L1 RP11-75A9.3 DNAH14 DYNAP ZNF780A LINC02898 RP11-437B10.1 WFDC11 SECISBP2 MESTP1 LRRTM2 RP11-95J11.1 FAM241A ZNF782 PPP1R9A RP11-767N6.2 DOCK7 RP4-591B8.2 CNTRL HTRA4
MAPK6P3 PHB1P2 RAB11FIP1P1 CTD-2381F24.1 RP11-330C7.3 RAD17P2 RPL31P58 ZNF26 RP11-176H8.1 CTC-250P20.1 MACF1 PHIP VPS13B GSTO2 TPR ZDHHC15 GPR18 ARIH1 RPS4XP5 USP17L7 ZNF493 SFXN2 ANKRD36C TOGARAM1 LINS1
RP11-317B17.4 AC124312.1 RALGAPA1P1 KCTD4 AC073052.1 NOTCH2NLA RAD51AP1P1 ZSCAN30 ARID1B EYS NANOGP5 MKRN5P CEP43 SRMP2 TNRC6B SYNE2 AC069063.2 NECTIN4-AS1 NFX1 RP11-797J4.1 VPS8 HSPA8P4 RP11-177N22.2 ZNF141 AL138479.3
GOLGA2P5 WFDC12 RPL36AP41 RP11-680L20.1 RP11-556O9.4 ATP6V1G1P4 PLCB1 WHAMMP3 ZNF460 PRDM5 PHF3 RP11-432B6.1 HECTD1 HACE1 ZNF587B PHF14 AC002400.1 RICTOR BOD1L1 RP11-829H16.5 ZNF808 RBM39 NSD3 B3GAT1 SCAF11
